negative regulation of type I interferon production (GO:0032480)
Rattus norvegicus, miEAA, GO Annotations indirect mature

microRNAs (1):
- rno-miR-152-3p
